heat generation (GO:0031649)
Rattus norvegicus, miEAA, GO Annotations indirect mature

microRNAs (1):
rno-miR-30e-5p
